Organism: Sus scrofa
Source: Gene Ontology annotations
Aspect: molecular function
Evidence codes: IBA biological aspect of ancestor; IEA electronic annotation

Genes annotated directly (1):
- UBA7: enables, IBA; IEA

GO term: ISG15 activating enzyme activity
Catalysis of the activation of the small ubiquitin-related modifier ISG15, through the formation of an ATP-dependent high-energy thiolester bond.
Identifier: GO:0019782
Parent terms: is a ubiquitin-like modifier activating enzyme activity
